mitochondrial permeability transition pore complex
Xenopus tropicalis, Gene Ontology annotations

A protein complex that connects the inner and outer membranes of animal mitochondria and acts as a pore that can open transiently to allow free diffusion of solutes between the mitochondrial matrix and the cytosol. The pore complex is formed of the voltage-dependent anion channel (VDAC), the adenine nucleotide translocase (ANT) and cyclophilin-D (CyP-D).

Identifier: GO:0005757
Synonyms: mitochondrial PT pore complex; MPTP complex
Parent terms: is a pore complex; is a mitochondrial protein-containing complex; part of mitochondrial envelope
Aspect: cellular component
Evidence codes: IBA biological aspect of ancestor

Genes annotated directly (2):
- slc25a4 (solute carrier family 25 member 4): part of, IBA
- slc25a5 (solute carrier family 25 member 5): part of, IBA
